preribosome, small subunit precursor
Macaca mulatta, Gene Ontology annotations

A preribosomal complex consisting of 20S pre-rRNA, ribosomal proteins including late-associating small subunit proteins, and associated proteins; a precursor of the eukaryotic cytoplasmic small ribosomal subunit.

Identifier: GO:0030688
Parent terms: is a preribosome
Child terms with annotated genes: Noc4p-Nop14p complex (2)
Aspect: cellular component
Evidence codes: IBA biological aspect of ancestor; IEA electronic annotation

Genes annotated directly (7):
- BYSL (bystin like): part of, IBA
- LTV1 (LTV1 ribosome biogenesis factor): part of, IBA
- NOB1 (NIN1 (RPN12) binding protein 1 homolog): part of, IBA; IEA
- NOP9 (NOP9 nucleolar protein): part of, IBA
- RIOK1 (RIO kinase 1): part of, IBA; IEA
- RIOK2 (RIO kinase 2): part of, IBA; IEA
- RIOK3 (RIO kinase 3): part of, IEA; IBA

Genes annotated directly: part of, IEA (4):
- FTSJ3 (FtsJ RNA 2'-O-methyltransferase 3)
- RRP1 (ribosomal RNA processing 1)
- RRP1B (ribosomal RNA processing 1B)
- SLX9 (SLX9 ribosome biogenesis factor)

Further genes annotated to more specific terms (2):
- NOC4L (nucleolar complex associated 4 homolog)
- NOP14 (NOP14 nucleolar protein)
